GO term: integrin alpha5-beta1 complex
Species: Sus scrofa
Database: Gene Ontology annotations
Description: An integrin complex that comprises one alpha5 subunit and one beta1 subunit.
Identifier: GO:0034674
Synonyms: alpha5-beta1 integrin complex; VLA-5 complex
Parent terms: is a integrin complex
Aspect: cellular component
Evidence codes: IBA biological aspect of ancestor; IEA electronic annotation

Genes annotated directly (2):
- ITGA5 (integrin subunit alpha 5): part of, IBA; IEA
- ITGB1 (integrin subunit beta 1): part of, IEA
